Organism: Homo sapiens
Source: miEAA, miRPathDB GO Molecular function mature

microRNAs (1):
- hsa-miR-4258

microRNA set: voltage-gated calcium channel activity
